Organism: Homo sapiens
Source: miEAA, GO Annotations indirect mature

microRNAs (241):
hsa-miR-221-5p, hsa-miR-1913, hsa-miR-4679, hsa-miR-4691-5p, hsa-miR-8057, hsa-miR-129-5p, hsa-miR-3664-5p, hsa-miR-143-3p, hsa-miR-6810-3p, hsa-miR-6833-3p, hsa-miR-525-5p, hsa-miR-3135a, hsa-miR-4434, hsa-miR-125b-5p, hsa-miR-130b-3p, hsa-miR-6833-5p, hsa-miR-4774-3p, hsa-miR-8064, hsa-miR-218-5p, hsa-miR-8485, hsa-miR-5007-5p, hsa-miR-6512-3p, hsa-miR-103a-3p, hsa-miR-623, hsa-miR-541-5p,
hsa-miR-4768-3p, hsa-miR-6787-3p, hsa-miR-3667-3p, hsa-miR-212-5p, hsa-miR-4464, hsa-miR-4772-3p, hsa-miR-6808-5p, hsa-miR-6736-3p, hsa-miR-302f, hsa-miR-6888-3p, hsa-miR-6756-5p, hsa-miR-4657, hsa-miR-6763-3p, hsa-miR-4695-3p, hsa-miR-671-3p, hsa-miR-92a-3p, hsa-miR-513b-5p, hsa-miR-451b, hsa-miR-3120-5p, hsa-miR-6766-5p, hsa-miR-4524a-3p, hsa-miR-6864-3p, hsa-miR-4298, hsa-miR-4710, hsa-miR-6776-5p,
hsa-miR-665, hsa-miR-561-3p, hsa-miR-658, hsa-miR-6860, hsa-miR-558, hsa-miR-6871-5p, hsa-miR-4768-5p, hsa-miR-4667-3p, hsa-miR-4491, hsa-miR-4446-5p, hsa-miR-4778-3p, hsa-miR-4519, hsa-miR-3942-5p, hsa-miR-4421, hsa-miR-200c-3p, hsa-miR-4535, hsa-miR-548at-5p, hsa-miR-6079, hsa-miR-3672, hsa-miR-6881-3p, hsa-miR-8066, hsa-miR-6890-3p, hsa-miR-6742-3p, hsa-miR-3128, hsa-miR-4748,
hsa-miR-4695-5p, hsa-miR-132-3p, hsa-miR-125b-2-3p, hsa-miR-8073, hsa-miR-26b-5p, hsa-miR-6780a-3p, hsa-miR-6801-3p, hsa-miR-6873-3p, hsa-miR-642a-5p, hsa-miR-200b-3p, hsa-miR-19a-3p, hsa-miR-5189-5p, hsa-miR-3191-5p, hsa-miR-1470, hsa-miR-6748-3p, hsa-miR-4797-5p, hsa-miR-4793-3p, hsa-miR-196a-3p, hsa-miR-6752-3p, hsa-miR-5699-5p, hsa-miR-4483, hsa-miR-374b-3p, hsa-miR-4723-3p, hsa-miR-26a-5p, hsa-miR-4294,
hsa-miR-4676-3p, hsa-miR-215-5p, hsa-miR-6828-5p, hsa-miR-1-3p, hsa-miR-377-5p, hsa-miR-106b-5p, hsa-let-7b-5p, hsa-miR-671-5p, hsa-miR-660-3p, hsa-miR-4703-5p, hsa-miR-219b-3p, hsa-miR-4288, hsa-miR-615-3p, hsa-miR-6720-5p, hsa-miR-5699-3p, hsa-miR-6506-5p, hsa-miR-128-3p, hsa-miR-7152-5p, hsa-miR-4755-5p, hsa-miR-3160-3p, hsa-miR-374c-5p, hsa-miR-507, hsa-miR-4707-5p, hsa-miR-650, hsa-miR-6867-3p,
hsa-miR-4758-3p, hsa-miR-488-3p, hsa-miR-144-5p, hsa-miR-1293, hsa-miR-4487, hsa-miR-3612, hsa-miR-211-5p, hsa-miR-4722-5p, hsa-miR-4485-5p, hsa-miR-3120-3p, hsa-miR-3117-5p, hsa-miR-939-3p, hsa-miR-940, hsa-miR-6745, hsa-miR-6734-3p, hsa-miR-203a-3p, hsa-miR-1292-3p, hsa-miR-6749-5p, hsa-miR-4469, hsa-miR-520a-5p, hsa-miR-4766-3p, hsa-miR-4252, hsa-miR-6792-3p, hsa-miR-1827, hsa-miR-544a,
hsa-miR-711, hsa-miR-4274, hsa-miR-5006-3p, hsa-miR-192-5p, hsa-miR-335-5p, hsa-miR-1178-3p, hsa-miR-342-3p, hsa-miR-296-3p, hsa-miR-8084, hsa-miR-4680-5p, hsa-miR-6769b-3p, hsa-miR-4257, hsa-miR-2467-3p, hsa-miR-1290, hsa-miR-1285-3p, hsa-miR-3183, hsa-miR-6511a-5p, hsa-miR-4677-3p, hsa-miR-4516, hsa-miR-7855-5p, hsa-miR-655-3p, hsa-miR-363-5p, hsa-miR-557, hsa-miR-6086, hsa-miR-6501-3p,
hsa-miR-25-5p, hsa-miR-4696, hsa-miR-452-5p, hsa-miR-1231, hsa-miR-1306-5p, hsa-miR-4432, hsa-miR-1910-3p, hsa-miR-6740-3p, hsa-miR-488-5p, hsa-miR-124-3p, hsa-miR-3187-5p, hsa-miR-892c-3p, hsa-miR-766-3p, hsa-miR-6800-3p, hsa-miR-142-5p, hsa-miR-6793-3p, hsa-miR-6875-3p, hsa-miR-27b-3p, hsa-miR-377-3p, hsa-miR-5691, hsa-miR-6887-3p, hsa-miR-6840-3p, hsa-miR-4524b-5p, hsa-miR-5587-3p, hsa-miR-8055,
hsa-miR-4448, hsa-miR-612, hsa-miR-6817-3p, hsa-miR-429, hsa-miR-147a, hsa-miR-3190-3p, hsa-miR-3908, hsa-miR-3180-5p, hsa-miR-4457, hsa-miR-7703, hsa-miR-508-5p, hsa-miR-5590-3p, hsa-miR-4524a-5p, hsa-miR-6165, hsa-miR-6893-5p, hsa-miR-7110-3p, hsa-miR-6809-3p, hsa-miR-204-5p, hsa-miR-619-5p, hsa-miR-3189-5p, hsa-miR-632, hsa-miR-661, hsa-miR-7111-3p, hsa-miR-324-3p, hsa-miR-6867-5p,
hsa-miR-362-3p, hsa-miR-6818-5p, hsa-miR-16-5p, hsa-miR-107, hsa-miR-329-3p, hsa-miR-139-3p, hsa-miR-1302, hsa-miR-6849-3p, hsa-miR-4531, hsa-miR-155-5p, hsa-miR-4450, hsa-miR-4776-5p, hsa-miR-5703, hsa-miR-924, hsa-miR-6805-3p, hsa-miR-329-5p

microRNA set: long-chain fatty acid biosynthetic process (GO:0042759)
